Organism: Homo sapiens
Source: Harmonizome dataset GO Cellular Component Annotations 2025
Set type: cellular component
Association: gene-cellular component associations from curated gene annotations
Measurement: association by literature curation

Genes (16):
- SQSTM1 (sequestosome 1)
- PIK3C3 (phosphatidylinositol 3-kinase catalytic subunit type 3)
- MAP1LC3A (microtubule associated protein 1 light chain 3 alpha)
- FTH1 (ferritin heavy chain 1)
- PLA2G5 (phospholipase A2 group V)
- CLN3 (CLN3 lysosomal/endosomal transmembrane protein, battenin)
- FTL (ferritin light chain)
- NCF2 (neutrophil cytosolic factor 2)
- ADAM8 (ADAM metallopeptidase domain 8)
- CRHBP (corticotropin releasing hormone binding protein)
- LAMP2 (lysosome associated membrane protein 2)
- NCF4 (neutrophil cytosolic factor 4)
- LRRK2 (leucine rich repeat kinase 2)
- NCF1 (neutrophil cytosolic factor 1)
- NCOA4 (nuclear receptor coactivator 4)
- PLEKHM1 (pleckstrin homology and RUN domain containing M1)

Gene list: secondary lysosome
Vacuole formed by the fusion of a lysosome with an organelle (autosome) or with a primary phagosome. (Gene Ontology, GO_0005767)
Link: http://amigo.geneontology.org/amigo/term/GO:0005767
